microRNA set: regulation of extrinsic apoptotic signaling pathway in absence of ligand
Species: Homo sapiens
Database: miEAA, miRPathDB GO Biological process mature

microRNAs (19):
- hsa-miR-125b-5p
- hsa-miR-126-3p
- hsa-miR-133b
- hsa-miR-138-5p
- hsa-miR-143-3p
- hsa-miR-153-3p
- hsa-miR-181a-5p
- hsa-miR-181b-5p
- hsa-miR-181c-5p
- hsa-miR-184
- hsa-miR-193b-3p
- hsa-miR-206
- hsa-miR-34a-5p
- hsa-miR-422a
- hsa-miR-451a
- hsa-miR-495-3p
- hsa-miR-744-5p
- hsa-miR-9-5p
- hsa-miR-96-5p
